# yki (yorkie) (part 1 of 3)

Organism: Drosophila melanogaster
Source: GTRD 18.06
Method: at least one ChIP-seq meta-cluster of the factor in the promoter, -1000 to +100 bp from the transcription start site

Bound genes (6787):
Dp1, FBgn0259704, raptor, Lnk, smal, CG44194, fz, CG8468, CG3045, Sema5c, CG8319, CG8814, jing, GlcAT-I, Kank, BI-1, Dad1, CG45064, Pect, conv, Dci, Buffy, CG1647, dysf, gw,
tsr, fliI, E(z), Arfrp1, scu, Chchd2, CG5455, AIMP1, Nca, krimp, CCT2, Targ3, Apl, LBR, mRpS11, CG32091, Zcchc7, CG11777, msk, CG13151, CG5104, CG11811, FBgn0037744, Atf6, CG3556,
PIG-C, scf, tara, pre-mod(mdg4)-U, l(1)G0004, Sod2, RpS29, E(spl)m8-HLH, put, CG17129, CG32369, CG32262, CG3038, ACXD, Fer3, snu, ATPsynF, noi, CG14304, Ack-like, Fs(2)Ket, Prosalpha6, CG4332, asRNA:CR42871, mir-4968,
sprt, ZC3H3, Nemp, l(3)76BDm, AMPKalpha, Nadk1b, GlnRS, Nf-YC, beag, CG12567, tacc, Axud1, Con, Tango9, PIG-B, lncRNA:CR43837, Mmp1, CG6171, mdu, Zw10, CG14135, Cbs, dnc, Prosalpha4, galectin,
Reph, CG11454, rod, ms(3)K81, Obp47b, CG16700, lncRNA:CR44392, SH3PX1, Bro, CG7639, GV1, CG1636, Rnp4F, snoRNA:Me28S-C2645a, ArgRS, Sxl, crp, CG2926, barc, CG3776, svr, snoRNA:Psi28S-3308, rgn, Spn, Dr,
Ufc1, Uba2, Tbcc, mRpL42, cg, Regnase-1, Apt1, Snup, snoRNA:Me18S-G1620, CG1532, rig, CG6788, CG9727, Setx, CG1663, Mur11Da, VhaPPA1-1, CG9921, brun, rk, mst, ben, Snoo, Nedd4, CG33465,
Sod3, CG14005, lncRNA:CR46322, CG12241, CG30289, jim, sina, CG16890, twin, bin3, Isha, p53, bab2, rpk, eRF3, CG11658, usp, Nup205, lncRNA:CR45939, TBC1D5, Naa60, CG4119, Pink1, asRNA:CR45009, CG7739,
sca, lncRNA:CR44536, CG6785, pAbp, mal, CDK2AP1, Sirt4, spirit, CG30377, Ssl1, CG11714, mora, tRNA:Pro-CGG-2-3, BG642312, COX5A, CG13601, CG7246, tRNA:Ala-CGC-1-2, Acsx2, thw, CG3032, CG5800, Nmnat, pre-mod(mdg4)-H, CG8320,
wapl, CtsK1, CG3735, Bap55, RpL11, Vps35, CG32537, mRpS26, Ipk1, CG42271, Afg3l2, CG8366, Ppa, CG10366, SMSr, sbr, asRNA:CR43723, Prosalpha7, CG4282, SelG, lncRNA:CR43498, DCTN1-p150, ash1, hdly, trio,
CG33969, slp1, CG8036, Eb1, sick, FLASH, COX4, eIF2beta, SCCRO3, ppan, Pus7, CG42671, sowah, HIPP1, Sara, Osi8, eco, Rpt5, cni, Pbp45, Vps13D, Eip78C, CG4645, Vang, CG7379,
FBgn0086082, CG4497, Spase25, Atac3, dap, p115, dgt2, CG8046, Ufd4, endos, Coq3, CG3008, RpL12, l(3)87Df, CG34398, Rif1, CG8765, sdk, Synj, PSMG1, CG14339, Orcokinin, Ada, CG5292, Cdc2rk,
mir-4955, Try29F, shi, mTerf5, CG4676, CG32313, side-VII, Vps28, CG13742, disco, mRpL49, RpS27, E(Pc), imd, Duba, CG13676, drl, TBC1d7, Pfdn5, CG15743, CG4975, CG33158, CG33332, Cbp20, CG15544,
CG7202, CG6683, tkv, CG9705, Aef1, EMC1, Uck, Nop17l, AhcyL1, CkIalpha, nAChRalpha7, CG34038, sncRNA:254, salm, sei, Su(var)2-HP2, CG4592, PIG-A, CG40191, mbf1, CG10336, CG2930, cnn, Btk, CG8323,
EloC, lncRNA:CR44127, CG15172, foxo, Sema1b, pnr, Not3, ImpL2, RabGGTa, Diedel, Cks85A, tRNA:Ile-TAT-1-2, orion, Pdha, Strump, ssh, lncRNA:CR46249, CG31251, Mis12, Panx, CG6282, CG30379, pdgy, CG2794, lncRNA:CR44966,
Kaz, CG12084, La, shep, Septin1, wdn, Nup44A, CG32808, ths, Sap-r, lncRNA:CR44284, CG7484, CG34126, RanBP3, lncRNA:CR44953, agt, CG9953, P32, GstE14, Alg3, CG8833, CG3500, Mur2B, mRpL21, eEF2,
CG17721, ome, swa, lncRNA:CR31044, ND-AGGG, Drice, Herc4, Acbp1, AcCoAS, ND-MWFE, spag, Hmbs, Sgs3, PGAP5, lncRNA:CR42746, fs(1)K10, AIF, CG34200, Slmap, CG7789, smid, ft, CG8281, pzg, Droj2,
Sur-8, Tektin-C, MetRS, Rhp, CG8401, cdi, Cdc16, CG5861, snoRNA:2R:9445410, tRNA:Trp-CCA-2-4, CG10232, CG32263, ND-13B, Mitofilin, l(2)k09913, CG15414, IntS8, CG13970, Hml, Dredd, CG2698, crim, Grip, ncd, CG1142,
Pfdn2, mir-4985, Evi5, c12.2, CG6961, mamo, CG3760, rhea, Polr2F, Ho, Cyp310a1, mxt, CG16974, CG17104, Fbxl7, psq, FBgn0033465, lobo, nxf2, TkR86C, CG2694, Tim10, CG14883, SerT, Nnp-1,
Sce, Poc1, meigo, Nrx-1, Prp3, janA, lark, Grip163, MetRS-m, PNKP, Aos1, nonA-l, asRNA:CR44653, sloth2, CG12155, dbo, CG5446, Mnr, snoRNA:Psi28S-1232, elB, trsn, CG32436, Nadsyn, CG9018, CG2217,
Boh1, rpr, fs(2)ltoPP43, CG13392, Meics, Prp39, CG15912, Tbca, levy, Irk3, CG10898, CG6769, Ing5, mRpL38, Dcps, Cat, TTLL4B, asRNA:CR45135, mRpS16, CG43345, c(2)M, CG8001, Bcat, CG13484, Cht2,
Alh, Dscam1, Gcn5, Mcm5, CG9577, Brca2, sesB, Lint-O, cdm, mir-279, Vajk1, FBgn0259705, otk2, CG1750, crn, Prim2, nemy, CG15014, CG2182, CG13609, Rab21, sti, Srp68, Zwilch, Pxt,
eIF3m, 128up, CG6659, Ref1, CR14117, Rme-8, e(y)2, Met, CG1416, hng2, CG3594, CG11382, REG, mib2, viaf, bdwf, CG7600, Fas3, Mi-2, lncRNA:CR42549, CG5498, trh, CG16903, hzg, CG18259,
CG1074, srl, CG32161, LRR, CG2614, pre-mod(mdg4)-J, lncRNA:CR32218, Agpat2, r2d2, Dph1, Ythdc1, Marc, M6, Orc3, RpS13, tRNA:iMet-CAT-1-5, nst, Art4, CG5098, CG15742, CG8093, PolI, Eip75B, FBgn0035707, wdp,
Zdhhc8, CG6726, nmdyn-D6, Top3beta, Nct, BthD, tws, ey, side-V, CG32243, CG46280, Best1, spict, GstZ1, lt, CG2993, CG3520, Alr, mnb, Caper, Nmda1, mthl9, MESK2, CG14441, Uhg8,
Srp54, CR33319, CG11638, Sam-S, Eip74EF, mri, CG4022, lncRNA:CR45475, Cpr12A, AsnS, gro, lncRNA:CR43242, Sec5, Elys, mute, Sec20, I-2, Polr2M, CrebB, CG5704, Ino80, Kyat, IntS2, csw, ATPsynB,
lncRNA:CR45609, CG34117, Lamtor4, CG15120, ftz-f1, CR45315, Orc4, CG2767, reb, CG17544, CG32473, oys, Apc2, kug, lncRNA:CR45447, CG31898, CG30015, Npc2b, smash, Cp110, CG46339, Wnt5, ThrRS, CG43102, eIF3g1,
homer, Hpr1, TM9SF3, Rcd4, smo, Rai1, CG4291, Skel, CG8892, Lamp1, CG3719, Rh5, CG17162, CG33493, aph-1, Tbce, Boh2, CG14641, CIA30, CG30020, CG12986, Dph4, mir-995, HLH4C, Coq2,
EMC3, CG13766, FBgn0261353, Nup188, FBgn0265189, Polr2K, mRpL53, Rtc1, Atg18b, CG17230, Inx2, Mcm7, Phb2, CG10602, Trl, Mpc1, CG1896, FBgn0053199, EndoU, Eip63E, Gtpx, Sec24CD, Eaf6, Mtpbeta, CG10973,
mRpL45, brv3, peb, RASSF8, CG42673, CG10949, CG6040, CG14186, CG12290, Tsp, CenG1A, COX8, aft, CG6329, FBgn0035987, RhoGEF3, CG3294, mtm, Mic26-27, firl, tex, tRNA:Glu-TTC-1-6, CG10467, CG9427, CSN5,
CG32536, Agpat1, Ras85D, Orct2, CG33791, CG4502, fs(1)Yb, CG3566, CG4679, CG33635, Rfx, Eo, DNAlig1, Arpc1, Glyp, rdgB, shn, Plc21C, Dlg5, lncRNA:CR45369, mrj, lncRNA:CR44714, nbs, snoRNA:U14:30Ea, ocm,
Bet1, Spec2, FBgn0038639, ClC-c, WASp, Osi2, lncRNA:CR46268, Spc105R, Gnptab, FBgn0003888, betaggt-I, Snm1, CG42361, sta, Doa, Vsx2, Gld, Task6, CG42553, CG11362, Wdr33, RpL17, unc-5, CG13123, Set8,
Kat60, CG42268, lncRNA:CR44578, Ugt36A1, Tudor-SN, Pgant3, Srp19, tRNA:Tyr-GTA-1-5, CG17271, mthl15, CG17754, ics, Pde8, CG11170, tRNA:Ile-TAT-1-1, Hrs, CG9948, CG7530, mei-P22, pre-mod(mdg4)-N, FRG1, ATP8A, CG7841, rt, Spn88Ea,
CG7906, Rbp1-like, Prx6c, CG5934, FBgn0260388, CG30484, eIF3e, eag, CG31100, lncRNA:CR44334, CG42260, CG10492, mirr, Lrt, Lnpk, Gclm, spz4, Nup160, CG34213, Mtmr6, Su(dx), Dfd, tmod, GstO1, x16,
wdb, asRNA:CR45873, Vsp37A, CG11263, ND-ACP, DIP2, CG9782, DEF8, Mybbp1A, CG8379, lncRNA:CR45793, pav, C3G, Nmt, tio, Sc2, Bug22, oc, tRNA:Ala-AGC-2-8, CG2701, Dlc90F, CG4678, Rab7, SamDC, CG1738,
Ubr1, Drat, CG32409, lncRNA:yar, baz, sm, Der-2, Galk, CG13252, CG4686, Hmu, Cpr49Ah, Cdc7, spn-B, FBgn0264740, Gbs-70E, CG10657, CG9399, kay, FBgn0052226, CG34305, CG12523, CG11180, rib, Gyc76C,
Tango10, sona, prel, Nop60B, mir-4912, vir-1, Sar1, kuk, lncRNA:CR42646, Tom20, kuz, HPS1, kipf, CG6005, nw, Taf6, Snmp2, Msr-110, Ppcs, CG7707, Gprk2, RpL38, Sbf, grh, CG3386,
CG2852, CG9641, CG9837, Fas1, Parp1, snoRNA:M, Dpm1, Ziz, QIL1, l(3)07882, park, GAA1, stj, CG10631, Sod1, Nep7, Det, Cip4, Mau2, Ns1, lncRNA:CR44938, CG16896, gek, Mat1, CG45089,
Cyp4e2, Tsf2, Art8, CG14965, ABCB7, Ptpmeg, unc-119, Aprt, CG7049, CG3918, dao, CR43727, CG32812, mor, Lac, snoRNA:hts-a, Fibp, CG44286, CG13698, CG17625, armi, Cont, glob1, Abcd1, Ocrl,
asRNA:CR46262, CG3420, Psc, Pgant1, snoRNA:Psi28S-2562, mmy, Sox21b, Gprk1, CG14314, Ype, didum, CG12964, HERC2, Art3, IKKbeta, CG12744, Sec16, mid, vib, eIF3k, ver, Vps20, sordd1, CG14182, CG15536,
PsGEF, tRNA:Asp-GTC-1-8, glec, CG31559, CG15084, CG12206, whd, EndoB, rempA, Rpt3, rho, IM18, CG3505, Cyt-b5-r, cib, RpLP2, SCCRO, Traf4, Src42A, tinc, Cyp301a1, Bap60, Polr1B, snoRNA:Psi28S-3327a, CG12182,
CG14285, crc, Pus1, SdhB, caup, Cyp40, CG17786, CG8079, CG34206, CG3702, snoRNA:Or-aca5, AdipoR, CG7509, dock, Pp4-19C, stil, ScpX, CG15646, Fur1, ND-30, ck, tRNA:Ser-GCT-1-1, CG7031, c11.1, l(2)dtl,
nanos, mir-3645, CG3842, Ranbp16, Baldspot, glu, CG4558, Su(fu), SmD2, Debcl, CG10348, HisRS, Liprin-alpha, CG7272, Pur-alpha, CG16787, aralar1, Pldn, Ciz1, CG6195, CG34163, Sulf1, MAN1, Fam92, CG11095,
CG30467, lncRNA:CR45267, SLIRP1, Sec63, CG1146, Atet, CG42239, GstE11, Cad86C, lncRNA:CR44503, CG13390, Ldh, Klp31E, dome, qkr58E-1, CheB42c, Marcal1, Pgant6, ph-p, qkr58E-3, bic, dare, awd, CG6766, Nsf2,
pre-mod(mdg4)-P, CG1542, Nuf2, Ncoa6, CrebA, Tmem214, UQCR-C2, RpL7-like, l(3)psg2, l(1)G0289, CG30338, CG9775, Cad96Ca, CG12576, side-II, Kdm2, Naa80, CG12828, CG2003, Itgbn, RpL36A, snoRNA:2R:9445205, alpha-PheRS, Cog2, snoRNA:Or-CD11c,
vimar, p23, Arp10, Flo2, ctrip, RpS18, eIF4E6, lncRNA:CR44733, Hexo2, CR18217, Pvf1, Csk, Mcm6, Zip102B, cm, gem, asRNA:CR44340, MICU3, udt, asRNA:CR44375, da, Spc25, Trax, sqh, Usp10,
DPCoAC, CG7519, CG5742, CG18528, msl-2, CG7988, bc10, tal-1A, dah, CG15525, CG6791, Ltn1, Phs, CG7453, Best2, Ehbp1, EndoA, sno, CG2211, CG13220, CG42568, CG2790, CG8613, CG9393, dup,
Spase22-23, Urm1, CG4496, Nmdmc, RhoGAP16F, Exo70, CG3071, sktl, MtnA, Tailor, Sec23, rswl, klar, l(3)05822, CG43066, Tnks, Ttc19, CG41128, retm, lncRNA:CR45287, HnRNP-K, CG3223, CG10584, FBgn0034496, CG14450,
mir-iab-8, Naa40, CG31689, dpr2, Stlk, GramD1B, fab1, Yeti, MESR4, CG2004, rg, CG43293, CG3907, by, AnxB11, CG18476, Egfrap, RpL23A, Usp14, Vta1, polo, VhaAC39-2, CG8520, bmm, EMC6,
CG14621, FBgn0265180, REPTOR, Spn77Bb, CG8306, MFS16, asRNA:CR46264, Lrrk, skl, CG10565, CG14408, CG43954, Pex1, CG4101, CG17249, Prp4k, CG13623, gammaTub37C, Galphaq, CR43240, bisc, Sf3a2, Gabat, Daao1, E(spl)mbeta-HLH,
Appl, exu, pwn, nmo, CG32344, asRNA:CR45912, CG8677, CG17272, Kmn2, CG12375, CG7745, mir-4918, BEAF-32, Gr97a, mRpL16, Dab, gbb, Hs2st, lncRNA:CR30055, Abp1, mago, robo2, PMP34, CG17141, CG4115,
CG42342, lncRNA:CR43765, CG7386, Snp, CG5885, wnd, Atac2, fy, Ugt36D1, Aldh-III, Rheb, uno, CG34106, CG10177, CG3638, Tsp66E, scyl, chn, CG16863, FBgn0259234, FBgn0004364, CG31717, dmrt93B, pont, asRNA:CR45305,
twz, Ten-a, CG10616, Gp93, CG42340, CG30001, CG10137, numb, asRNA:CR44850, Fkbp39, asRNA:CR44065, Cht6, Pgant5, Ppt1, DCTN5-p25, Dif, CG4951, CG14990, CG31678, CG33474, cue, Alas, Scsalpha1, CG8420, SMC2,
asRNA:CR44969, CG7785, CG6299, CG11601, S2P, ais, CG10098, CG11307, Ge-1, tRNA:Thr-AGT-1-2, CG6454, nes, so, POSH, CG8915, CG3225, Tim17b, Tpst, puf, roq, CG31997, CG34133, hdm, CG6066, Coa7,
AP-1gamma, CG34183, Cyp6a9, CG2247, Chrac-16, Polr2L, Cog1, Dg, CG8051, brk, CG15514, Grasp65, spn-E, CG45049, CG8195, CG5541, CG8671, MED30, Pcyt1, Scsalpha2, trc, ScsbetaG, Acn, asRNA:CR45868, CG17597,
Hsc70-3, mEFTs, cpo, Atpalpha, Agpat3, CG3253, AnxB9, Syx5, stmA, cyp33, Rpt6, mRpS21, rux, FBgn0001981, Delta, CG9117, CSN8, orb, CG8834, CG3448, CG44774, Arp8, CG30380, jp, Tip60,
CG7011, RpL27, Vinc, Polr2C, Fdh, Cpsf160, Vm32E, phtf, CG8861, Pfdn4, Sse, Vps39, FBgn0027885, ox, Hecw, Psf3, CG14879, coro, CG6013, kz, en, Iru, pre-mod(mdg4)-G, CG4036, drongo,
CG6230, CG15824, snoRNA:Psi18S-1086, CG16953, roh, lncRNA:CR44758, lncRNA:CR45054, hop, Uev1A, Ube4B, CG12708, GstD3, CG6638, kek4, CG10914, Cpr62Ba, hh, Fas2, Sdb, ckn, Prosalpha3, Wdr24, CG2063, CG18809, xit,
asRNA:CR43875, cyc, tRNA:Thr-AGT-2-1, CG5880, CG6345, CG15435, pck, asRNA:CR43481, CG34056, snoRNA:Me28S-G980, CG34244, CG43163, Tsp86D, Got1, Pka-C3, CG11617, plh, CG31637, Roc1a, pio, Sans, CG5973, CG7182, alpha-Man-Ia, z,
eIF2D, IFT57, Arts, CG9915, CG4554, SppL, CG15279, OstDelta, kune, mthl10, CG14174, Trf4-1, nesd, Daxx, cact, Pomp, lectin-24Db, CG11975, Uvrag, rn, Pif1, CG18766, Psf1, Sfxn1-3, CG13272,
Amun, asRNA:CR45928, CheB93b, Asx, dgo, asRNA:CR46263, Syn, CG2225, vsg, CG11035, CG14818, Cerk, Bub1, CG2201, Bka, 14-3-3epsilon, magu, Z600, CG6656, lncRNA:CR44588, CSN1b, Lamtor1, CG1806, CG4619, mRpL44,
Mppe, Tret1-1, Dlic, eEF1gamma, CG7675, GckIII, snoRNA:gcl-a, CG1360, stwl, Sema2b, Mdh2, Cirl, Ifrd1, CG7974, fd96Cb, Sry-alpha, Alg9, CG2147, Nup35, CG18213, Nnk, Dhc36C, Reps, Prosbeta6, Ice1,
Zip48C, Uch-L5, CG14715, mu2, CG5757, mir-2501, Spag1, Rbf2, RhoGAP92B, FBgn0038341, betaTub56D, CG12659, lncRNA:CR43995, cv-2, Tet, CG5196, for, CG16989, CG32856, pod1, CG9426, CG32483, CG5767, wcy, toc,
cl, CG13667, lncRNA:CR45472, Hel25E, CG33695, sicily, JhI-21, CG3335, CG9302, CG5823, ktub, AMPdeam, mnd, mus312, Ppcdc, syd, CG6923, CG6216, CG5274, CG31495, CG1607, Oda, egr, CG11523, Rassf,
Tmhs, CG15011, alpha-Est10, tHMG1, CG11920, CG9003, CG13204, emb, rush, CG11655, CG42542, sncRNA:649, Lrch, snoRNA:Me18S-A1576, CG2186, mRF1, tRNA:His-GTG-1-5, FBgn0031821, CG33230, Grip84, lncRNA:CR44489, GCC185, CG3847, B52, tRNA:Leu-TAA-2-1,
His2Av, Dpy-30L1, NSD, sip2, CG10462, Ran, Peritrophin-A, tRNA:Pro-AGG-1-3, CG34345, snoRNA:Me28S-C2645c, yip3, ND-13A, CG34242, CG11030, CG10395, TrpRS-m, Usp1, Clc, FBgn0266526, Top1, oxt, Septin4, eIF3b, Iswi, ksr,
Nedd8, tRNA:Met-CAT-1-1, CG31550, CG10738, Naa30A, Tmtc4, CG11200, CG18428, CG3165, CG5439, CG32428, Ankle2, CG12159, tRNA:Arg-ACG-1-3, Fem-1, CG31522, CG8173, CG4572, CG3337, Mekk1, Rlb1, CG42724, PCNA2, CG11007, Abl,
CG15601, Agps, Arv1, Plod, Dtwd2, RpL21, Sap30, Lipt2, Irbp, CG12608, FBgn0031842, Sgf29, Arl6IP1, lncRNA:CR44933, RnrS, Fhos, lncRNA:CR45595, CG13907, Eogt, smg, ACOX1, Srp14, osp, pes, SoxN,
CG31249, Vti1a, eIF6, CG9154, ntc, nrv1, CG11050, CR34285, dlp, asRNA:CR44205, Syt4, Sap47, CG12948, CG6592, GPHR, FeCH, CG9344, CG15099, CG34315, ORMDL, CG4968, lncRNA:roX1, RpL10, CG8860, CG13365,
AP-1sigma, CG6983, lncRNA:CR44945, l(3)04053, CG12895, CG11695, Cpr72Eb, rho-6, Dhx15, CG46304, CG31523, Rpn7, CG13126, CG14803, CG17646, Hr39, tsl, ifc, CG8132, CG4927, NaPi-III, l(2)37Bb, sgll, wrm2, Ced-12,
Tsp96F, CG6051, Fuca, CG3107, Spt-I, Ppt2, CG10646, Ublcp1, CG9986, l(2)k09022, drm, Cyp6u1, Su(Tpl), Cfp1, CG32061, Rbsn-5, CG11069, lncRNA:CR43314, Vsx1, CG4174, CycH, CG9175, LeuRS, dve, CG13024,
RanGAP, CG4991, asRNA:CR45924, Gip, CG4822, CG5003, heph, Vha36-1, moody, ND-B14.5A, Nost, tRNA:Thr-TGT-2-3, CG14130, Fcp1, CG32100, CG42524, CG34112, CG7632, GABPI, CG31869, ttm50, smp-30, Shc, bi, CG44088,
lncRNA:CR45540, CG31798, CG2656, pasha, CG14671, Prtl99C, CG5080, kat80, CG1371, CG3156, CG7991, ND-B8, CG12128, GCS2alpha, CG5149, SK, fbp, CG8204, CG8929, Bap111, Oatp30B, RhoGAP1A, COX6B, CG1888, Rel,
CG3961, Cyp6a22, MagR, CG15445, Caf1-55, Trissin, CG1024, Myc, CG17486, CG11583, disco-r, CG14257, nxf4, Mtch, tra2, spoon, Su(H), CG31195, FBgn0086047, kud, Ncc69, cos, Trx2, CG4269, Syn2,
Dhdds, bsk, Rrp46, spel1, Rab4, Ten-m, oaf, msl-1, mus101, Set, CycB3, Sf3a1, CG15877, sqz, unc-4, janB, Vps37B, RpL14, vig, SMC5, hts, CG14650, ND-24, CG11597, Rop,
lncRNA:CR44764, Tmem43, asRNA:CR46005, mrn, Hsp70Ba, Atox1, mei-218, ro, Galphao, anox, Tango11, elm, Vps2, lncRNA:CR45172, CG12343, sigmar, Wdr82, Zip71B, Vps36, Tina-1, Rab27, dUTPase, AGO1, mRpS35, Task7,
Hsepi, mthl1, dod, Xpac, SP1173, Myt1, mei-41, Invadolysin, CG46310, stan, CG16972, Kua, CG12268, otu, elfless, CG1407, lncRNA:CR44727, Shmt, asRNA:CR43889, Adck1, CG12134, CG13692, Rlip, bark, Usp39,
CG3942, CG6583, CG2124, Ak2, HDAC1, asun, CG7987, Dysb, Rok, TORIP, Eglp1, Fer2LCH, hfw, Aduk, Nelf-E, CG42518, fs(1)h, CG11178, SNF4Agamma, Eglp4, cag, Atg2, asRNA:CR46070, GAPcenA, asRNA:CR45132,
CG30291, rdgBbeta, CG17219, CG6398, CG12768, CG13377, Osi24, asRNA:CR45270, Uros1, CAHbeta, GstE3, XRCC1, Obp99b, CG2059, CG31388, spt4, gukh, CG4452, CG14252, CG33203, CG30423, CG4984, Scm, CG10283, CG31368,
CG17207, Ugt50B3, tRNA:Gln-TTG-1-2, Cenp-C, CG42674, CG5068, papi, lncRNA:CR44904, Letm1, CG3529, rols, Cortactin, CG15432, CG13630, CG32104, CG17816, CG10332, Roc2, CG43322, Gem3, CG2906, CG1637, CG42371, THADA, Sec61beta,
CG13896, Ccz1, CycA, rnh1, fws, Tbc1d15-17, Prestin, MED9, Pcmt, Snapin, msl-3, sip3, kis, Cht11, Eps-15, CG14275, P5CDh1, Hsdl2, Rsbp15, CG9853, Bet3, RanBPM, Pp2C1, AnxB10, PIG-Z,
CG45088, MED10, Rnb, Skp2, Pgant4, CG13168, CG32318, CG15118, CG14321, CG14292, Rubicon, CG3349, jagn, CG3104, RnrL, CG2887, CG1598, ball, dpr20, Slc25A46a, snoRNA:CG43051-a, CG33679, Nnf1a, GstD9, Wdr62,
Start1, CenB1A, MBD-R2, RpLP0-like, Nse4, Klp10A, brn, CG12991, phyl, Uhg4, primo-1, Dus3, Karybeta3, CG12106, nub, l(3)mbn, CG33272, Doc2, alphaSnap, wrd, CtsB, CG13192, Pax, CtsL1, CG46309,
snoRNA:Me28S-A2113, Kif3C, Jupiter, CG30091, MSBP, Nufip, Mcr, Shrm, CG12107, CG5521, CG3085, Gas41, lncRNA:CR43686, Rich, Dgp-1, Mtap, Dgkepsilon, CG6878, CG8097, Dbp73D, CG7536, lncRNA:CR44986, Ir60b, CG33303, Sfp26Ad,
alpha-Cat, CG12945, tRNA:Glu-CTC-2-1, c12.1, lectin-28C, snoRNA:Psi18S-1295, CG6833, mRpL23, tei, CG7083, BOD1, CG3437, mim, CG5151, ND-B17, Tg, Hr78, CG5721, asRNA:CR45143, mRpL40, dtn, Hip14, Rbp1, Cap-D2, Msp300,
Nxf3, norpA, Lam, klg, COX7A, luna, Ugt302C1, Tango4, Mul1, Zasp66, CG1233, tRNA:Leu-CAA-2-3, CG5916, asRNA:CR45479, Rab18, chm, Adk2, CG31715, lncRNA:CR34044, wek, Fbxo42, RpS10b, Syx13, CG7382, Cep164,
Rpn13, Gr63a, FucTB, snRNP-U1-C, CG11590, snoRNA:Me28S-U3344a, asRNA:CR43463, CG8202, mir-303, Arc42, sNPF, Snap29, dally, lncRNA:CR34006, Dark, CG3703, Sin3A, Indy, PIG-T, PAN3, qkr58E-2, tty, CG8188, Pop1, rogdi,
ppk29, Naus, CG14645, Pka-R1, HBS1, CG7694, Hmt4-20, CG6294, IntS10, Prx4, CG43190, CG15784, CG6236, GstT1, lncRNA:CR45566, Cyp6a16, mRpS17, Ptpa, RpL31, Rad23, Taf7, CG8788, Su(var)2-10, Jon25Bi, Hr96,
pkaap, CG13784, TM4SF, Mrm2, a6, CG8531, zf30C, wech, Mkk4, Pif1B, CG34353, ArfGAP1, Rab32, scra, CG17636, Lpt, M7BP, CG42741, mei-217, Taf12, CG2310, CG6695, hry, FBgn0265190, me31B,
Tcs1, CG5250, Tmem63, pre-mod(mdg4)-AE, MED15, CG4230, Chi, Stoml2, Megf8, Dgat2, CG6055, CG5056, chic, CG14102, Sec61gamma, CG42495, CG15812, CG7747, trbd, tefu, tRNA:Leu-TAG-1-1, CG45218, RpL23, Nubp2, Alg2,
CG9795, mir-11182, sky, CG5174, CG8128, CG11149, Sbds, DAAM, FBgn0259979, asRNA:CR43629, CG33017, CG11456, CG8841, Rab39, GIIIspla2, robo1, lola, Ts, CG2765, tRNA:Tyr-GTA-1-4, CAP, Ubc6, Rho1, U2A, RnpS1,
Npc1a, CG13894, Cda5, HmgD, knk, fwd, FoxK, lncRNA:CR44415, CG13689, CG12081, Thor, Zasp52, Oseg5, RalGPS, CG8620, FBgn0033075, Dhc64C, CG34313, mir-4978, scat, e(y)3, Cep97, Sac1, TTLL12, schlank
